Organism: Homo sapiens
Source: Harmonizome dataset HMDB Metabolites of Enzymes
Set type: metabolite
Association: protein-metabolite associations by manual literature curation
Measurement: association by literature curation

Genes (34):
PNLIP, MOGAT2, CPT2, P4HB, CPT1B, MTTP, PNLIPRP2, LPL, CEL, MOGAT3, APOA4, APOA5, LIPG, CES1, APOB, MGLL, DGAT1, DGAT2, PNPLA3, LIPF, SLC27A1, APOA1, MOGAT1, APOC3, LIPC,
CETP, CD36, APOE, PNPLA4, PNLIPRP1, PLB1, LIPE, CPT1A, LIPA

Gene list: TG(18:1(11Z)/22:1(13Z)/18:3(9Z,12Z,15Z))
Link: http://www.hmdb.ca/metabolites/HMDB49359
